Organism: Sus scrofa
Source: Gene Ontology annotations
Aspect: biological process
Evidence codes: IEA electronic annotation

Genes annotated directly (2):
- CCDC134 (coiled-coil domain containing 134): involved in, IEA
- SIX2 (SIX homeobox 2): involved in, IEA

Further genes annotated to more specific terms (65):
- FZD9 (frizzled class receptor 9)
- ATP2B1 (ATPase plasma membrane Ca2+ transporting 1)
- ISG15 (ISG15 ubiquitin like modifier)
- ZBTB16 (zinc finger and BTB domain containing 16)
- SMAD6 (SMAD family member 6)
- PTPN11 (protein tyrosine phosphatase non-receptor type 11)
- METTL1 (methyltransferase 1, tRNA methylguanosine)
- MGP (matrix Gla protein)
- ENPP1 (ectonucleotide pyrophosphatase/phosphodiesterase 1)
- CCR1 (C-C motif chemokine receptor 1)
- BMP4 (bone morphogenetic protein 4)
- BGLAP (bone gamma-carboxyglutamate protein)
- CCN3 (cellular communication network factor 3)
- LRP4 (LDL receptor related protein 4)
- BMPR2 (bone morphogenetic protein receptor type 2)
- MEF2C (myocyte enhancer factor 2C)
- FBN2 (fibrillin 2)
- BMP7 (bone morphogenetic protein 7)
- BMP2K (BMP2 inducible kinase)
- NOTCH1 (notch receptor 1)
- MDK (midkine)
- SLC8A1 (solute carrier family 8 member A1)
- AHSG (alpha 2-HS glycoprotein)
- TMEM53 (transmembrane protein 53)
- OSR1 (odd-skipped related transcription factor 1)
- PTK2B (protein tyrosine kinase 2 beta)
- SMAD7 (SMAD family member 7)
- SOX11 (SRY-box transcription factor 11)
- ACVR1B (activin A receptor type 1B)
- WNT5A (Wnt family member 5A)
- FGF23 (fibroblast growth factor 23)
- I3L7W9
- TWIST1 (twist family bHLH transcription factor 1)
- CCN1 (cellular communication network factor 1)
- KREMEN1 (kringle containing transmembrane protein 1)
- ANKH (ANKH inorganic pyrophosphate transport regulator)
- PTH (parathyroid hormone)
- PKDCC (protein kinase domain containing, cytoplasmic)
- ALOX5 (arachidonate 5-lipoxygenase)
- SMAD2 (SMAD family member 2)
- RFLNA (refilin A)
- SRGN (serglycin)
- HIF1A (hypoxia inducible factor 1 subunit alpha)
- SGMS2 (sphingomyelin synthase 2)
- ACTN3 (actinin alpha 3)
- ACVR2A (activin A receptor type 2A)
- NELL1 (neural EGFL like 1)
- BMPR1B (bone morphogenetic protein receptor type 1B)
- RFLNB (refilin B)
- DDR2 (discoidin domain receptor tyrosine kinase 2)
- BMP2 (bone morphogenetic protein 2)
- KREMEN2 (kringle containing transmembrane protein 2)
- BMP6 (bone morphogenetic protein 6)
- GDF10 (growth differentiation factor 10)
- ECM1 (extracellular matrix protein 1)
- SOX9 (SRY-box transcription factor 9)
- SFRP1 (secreted frizzled related protein 1)
- S1PR1 (sphingosine-1-phosphate receptor 1)
- SLC20A2 (solute carrier family 20 member 2)
- A0A8W4FHE4
- LTF (lactotransferrin)
- ATRAID (all-trans retinoic acid induced differentiation factor)
- CHSY1 (chondroitin sulfate synthase 1)
- PTN (pleiotrophin)
- GREM1 (gremlin 1, DAN family BMP antagonist)

GO term: regulation of ossification
Any process that modulates the frequency, rate or extent of ossification, the formation of bone or of a bony substance or the conversion of fibrous tissue or of cartilage into bone or a bony substance.
Identifier: GO:0030278
Synonyms: regulation of bone biosynthesis; regulation of bone formation
Parent terms: is a regulation of multicellular organismal process
Regulates: regulates ossification
Child terms with annotated genes: negative regulation of ossification (25); regulation of bone mineralization (43); positive regulation of ossification (30)
